matrix side of mitochondrial inner membrane
Drosophila melanogaster, Gene Ontology annotations

The leaflet of a mitochondrial inner membrane that faces the matrix, including any protein embedded in, attached to, or peripherally associated with it.

Identifier: GO:0099617
Parent terms: is a lumenal side of membrane; part of mitochondrial inner membrane
Aspect: cellular component
Evidence codes: IC inferred by curator; ISS sequence or structural similarity

Genes annotated directly (4):
- PGS1 (Phosphatidylglycerophosphate synthase 1): is active in, IC
- Coa8 (Cytochrome c oxidase assembly factor 8): located in, ISS
- CG8067 (uncharacterized protein): located in, ISS
- CG17726 (uncharacterized protein): is active in, ISS
